Organism: Homo sapiens
Source: Harmonizome dataset PFOCR Pathway Figure Associations 2024
Set type: pathway
Association: protein-pathway associations extracted from figures in published literature
Measurement: association by literature curation

Genes (8):
TLR4, CRABP2, LRAT, TRAF2, RARB, MYD88, RBP4, IL6R

Set: PMC11023816__F9
Proposed pathways by which paracrine and autocrine cytokine signaling modulates vitamin A metabolism across stellate cell activation phenotypes (Pathway Figure Optical Character Recognition, )
Study: PMC11023816
Link: https://pfocr.wikipathways.org/figures/PMC11023816__F9.html
